Organism: Homo sapiens
Source: DisGeNET, all sources
Class: Neoplastic Process

Score 0.1 to 0.3 (6):
CD86, LPP, PVT1, SLC14A2, GRAMD1B, CYBC1

Score below 0.1, mostly text-mined (6):
BCL2, BRAF, CD200, MYC, PLAT, SOX11

Disease: Mature B-Cell Neoplasm
UMLS: C1334633
